Organism: Homo sapiens
Source: ChEA3 tissue library, upper GI
Content: genes co-expressed with the factor in samples of this tissue

Co-expressed genes (300):
PCDHB1, SCIN, ZNF426, SYT14, SRGAP1, ZNF268, RIC8B, BICC1, MYOG, SHOX, PPM1N, FADS3, SCYL3, ZNF26, SLC3A1, TPH1, RP11-93O17.2, SLC30A7, TTC39C, AC006509.7, SLC60A2P1, GCNT4, RP11-484L7.1, PLD5, PRRG3,
DCD, GTF2IP13, NTNG1, HEPACAM, GPM6A, SLC2A4, SPATA17, ME2, ZNF70, MIXL1, SDC3, NR6A1, LCMT2, TRABD2A, RP11-229P13.2, SLC13A5, WIPF3, PCNX2, OSBPL6, CACNA1A, PLEKHA3, GABBR2, RP11-617J18.1, TRIM41, MIA2,
CDIN1, PCDHGA10, ZNF397, PPARA, ZNHIT1, RNASEH2B, GBP1P1, RP11-290O12.1, SPATA4, RIT1, RP11-179A10.2, CARD8, RP11-354K4.1, ARHGEF26, PLCE1, ARID3A, CPEB1, APOOL, PRCP, MSR1, ZNF280B, CTD-2062F14.2, ORC6, CCNI2, RP11-628J14.1,
ADAM17, RP5-994D16.11, SIX3, SINHCAFP3, WDR43, GRIN2A, HMGN1P14, AC008810.1, AL135745.1, SLX4IP, TTC19, OR9Q1, PLA2G4C, ZBTB20, PARD6B, ATAD3C, NABP1, AVL9, SLITRK2, USP8, NPM1P40, UBE2W, FGF8, GIGYF1, TMEM106B,
L2HGDH, ZNF414, SULT1A1, IREB2, RP11-694O4.1, MTHFD2P1, RP11-325O24.5, CADPS, KLHL34, ZNF7, RPSAP48, FAM107A, CAMK2B, KLLN, MMAB, TFDP2, NMD3, KAT7, COX7B, CHST12, SENP5, CTD-2299E8.1, RP11-38O23.4, PGBD4, MIX23,
LMOD3, CMB9-22P13.1, CNNM2, RIC3, UGT2B11, SOCS2, AC109486.1, EYA1, RP11-154D6.2, PTEN, NEUROD2, HS3ST1, MIMS1, KCNJ3, GSTM3, RPGRIP1, RP5-928E24.4, USF1, CRB1, BMPR1B, CDH6, RDH11, GDPGP1, RP11-24B13.2, UBXN6,
TIMM50, SLC24A2, TRIM38, ADH6, AC000367.1, ZNF83, DSEL, MAFF, HNRNPA1P54, MACC1, IL5RA, ANKRD1, GJD2, LRTM1, FOXP1, C10orf67, DPP6, FGF12, RP11-113I24.1, TNRC6B, B3GAT2, CHST5, PLA2R1, SRGAP2B, BTN3A2,
EEF1A1P31, ASB8, GPR85, PDGFA, BAP1, HTATSF1P1, RP11-217O12.1, DPPA4, SRSF6, YIPF4, TMTC3, FBXL18, MLLT3, TTC39B, GMFB, CNKSR2, PDK1, ESRRB, BCDIN3D, SENP7, PRRT2, SENP2, HS3ST3B1, DCUN1D3, RP11-480O10.2,
MTO1, ZNF302, BTBD9, ZNF688, ITGAX, NKX3-1, USP28, RBM22P2, RAD52, PTGIR, NOG, TRAF3IP2, APOBEC3D, RP13-93L13.2, CPB1, BROX, RNF122, SPG7, HSPA4, CNTLN, SLITRK4, REX1BD, RP11-334E6.2, SEZ6, ZNF527,
SAG, BTBD7P1, RGS12, SLC25A48, CHMP3, STPG1, SCAND2P, CNOT7, PIAS2, RPS3AP46, KIAA1210, RILPL1, ATP5F1A, SLC25A45, TULP4, UBTFL9, ZSWIM1, EMX2, AC008914.1, CD47, CA14, TTC7B, RAD51C, PCDHA5, SOX11,
FBXO33, RP3-455H14.1, EFR3B, LYPD4, LRRC69, SHH, WNT3, ZNF121, MAST4, RPS14P4, DNMT3A, FAM124A, ZC3H11D, MRPS23, VRK3, RP4-569D19.5, PSMB9, TOX4, FYB2, CFAP251, ZBTB8B, MTND1P23, TNFRSF13C, NAALADL2, RP11-22C8.1,
ZNF557, OPHN1, UBE2D4, RP13-643D4.1, TTPAL, WDPCP, NCALD, CYP4F9P, GTF2H5, LLNLF-187D8.1, EML6, AL136097.1, ZBTB8A, ASB3, PPM1K, SCLY, LYRM1, CNOT6L, Z97634.3, MYO15A, ERCC4, COL8A1, GPR35, FGF23, KANK1

Transcription factor: ZNF100 (zinc finger protein 100)
